# GO0046961 proton transporting atpase activity rotational mechanism

Organism: Mus musculus
Source: miEAA, miRWalk GO mature

microRNAs (7):
- mmu-miR-34b-5p
- mmu-miR-362-5p
- mmu-miR-181a-5p
- mmu-miR-301b-3p
- mmu-miR-7b-5p
- mmu-miR-26a-5p
- mmu-miR-425-5p
